Organism: Caenorhabditis elegans
Source: WormBase phenotype annotations

Genes whose perturbation gives this phenotype (2):
- emb-4 (AAA_12 domain-containing protein;DNA2/NAM7 helicase-like C-terminal domain-containing protein;Intron-binding protein aquarius): (allele) WBPaper00034727
- ceh-51 (Homeobox protein ceh-51): (allele) WBPaper00034727

Phenotype: metacorpus morphology defective
Any variation in the form, structure or composition of the first pharyngeal bulb compared to control.
Identifier: WBPhenotype:0000493
Parent terms: is a pharyngeal morphology variant
